decreased protein level during mitosis
Schizosaccharomyces pombe, PomBase single-locus phenotype annotations

A cell phenotype observed in the vegetative growth phase of the life cycle in which the amount of protein measured in a cell during mitosis is lower than normal. Total protein or a specific protein may be affected.

Identifier: FYPO:0004156
Synonyms: decreased protein level during mitosis during vegetative growth; decreased protein level during mitotic nuclear division; reduced protein level during mitosis
Parent terms: is a decreased protein level during vegetative growth

Genes whose perturbation gives this phenotype (1):
- mph1 (dual-specificity protein kinase Mph1): mph1-kd (amino_acid_mutation, Not assayed or wild type, Western blot assay) PMID:26882497
